regulation of synaptic activity (GO:0060025)
Mus musculus, miEAA, GO Annotations indirect mature

microRNAs (25):
mmu-miR-106a-5p, mmu-miR-106b-5p, mmu-miR-1192, mmu-miR-17-5p, mmu-miR-200c-3p, mmu-miR-20a-5p, mmu-miR-20b-5p, mmu-miR-223-3p, mmu-miR-24-3p, mmu-miR-26a-5p, mmu-miR-27b-3p, mmu-miR-327, mmu-miR-340-5p, mmu-miR-34b-5p, mmu-miR-466f-3p, mmu-miR-466q, mmu-miR-467f, mmu-miR-495-3p, mmu-miR-5101, mmu-miR-544-5p, mmu-miR-6365, mmu-miR-669c-3p, mmu-miR-7073-3p, mmu-miR-9-5p, mmu-miR-93-5p
